GO term: ABC-type oligopeptide transporter activity
Species: Dictyostelium discoideum
Database: Gene Ontology annotations
Description: Catalysis of the reaction: ATP + H2O + oligopeptide(out) = ADP + phosphate + oligopeptide(in).
Identifier: GO:0015421
Synonyms: ABC-type oligopeptide transporter; ATP-dependent oligopeptide transmembrane transporter activity
Parent terms: is a oligopeptide transmembrane transporter activity; is a ABC-type transporter activity
Aspect: molecular function
Evidence codes: IBA biological aspect of ancestor

Genes annotated directly (1):
- abcB4 (ABC transporter B family protein): enables, IBA
